# peptidyl-L-cysteine S-palmitoylation

Organism: Homo sapiens
Source: Gene Ontology annotations
Aspect: biological process
Evidence codes: IDA direct assay; IMP mutant phenotype; ISS sequence or structural similarity; NAS non-traceable author statement

The covalent attachment of a palmitoyl group to a sulfur (S) atom within a cysteine residue to form peptidyl-S-palmitoyl-L-cysteine.

Genes annotated directly (14):
- CLIP3 (CAP-Gly domain containing linker protein 3): involved in, IMP PMID:15262990
- GOLGA7 (golgin A7): involved in, NAS PMID:38182928
- ZDHHC11 (zDHHC palmitoyltransferase 11): involved in, ISS
- ZDHHC12 (zDHHC palmitoyltransferase 12): involved in, ISS
- ZDHHC14 (zDHHC palmitoyltransferase 14): involved in, IMP PMID:27481942
- ZDHHC15 (zDHHC palmitoyltransferase 15): involved in, IDA PMID:18817523
- ZDHHC18 (zDHHC palmitoyltransferase 18): involved in, IMP PMID:27481942
- ZDHHC19 (zDHHC palmitoyltransferase 19): involved in, IDA PMID:20074548
- ZDHHC2 (zDHHC palmitoyltransferase 2): involved in, IMP PMID:18296695; IMP PMID:18508921; IMP PMID:22034844; IDA PMID:23793055
- ZDHHC21 (zDHHC palmitoyltransferase 21): involved in, IMP PMID:22031296; ISS
- ZDHHC3 (zDHHC palmitoyltransferase 3): involved in, ISS
- ZDHHC7 (zDHHC palmitoyltransferase 7): involved in, IMP PMID:22031296; IMP PMID:25301068; IMP PMID:27380321; IDA PMID:28196865
- ZDHHC8 (zDHHC palmitoyltransferase 8): involved in, IDA PMID:19556522
- ZDHHC9 (zDHHC palmitoyltransferase 9): involved in, IDA PMID:16000296; IMP PMID:27481942; NAS PMID:38182928

Complexes and other annotated entities (1):
- Palmitoyltransferase complex, GOLGA7-ZDHHC9: involved in, NAS PMID:38182928

Identifier: GO:0018230
Synonyms: peptidyl-cysteine S-palmitoylation; peptidyl-S-palmitoyl-L-cysteine anabolism from peptidyl-cysteine; peptidyl-S-palmitoyl-L-cysteine biosynthetic process from peptidyl-cysteine; peptidyl-S-palmitoyl-L-cysteine formation from peptidyl-cysteine; peptidyl-S-palmitoyl-L-cysteine synthesis from peptidyl-cysteine
Parent terms: is a protein palmitoylation
